# dermatan sulfate proteoglycan metabolic process

Organism: Rattus norvegicus
Source: Gene Ontology annotations
Aspect: biological process
Evidence codes: IBA biological aspect of ancestor; IEA electronic annotation; ISO sequence orthology

The chemical reactions and pathways involving dermatan sulfate proteoglycans, which consist of a core protein linked to a dermatan sulfate glycosaminoglycan. The dermatan sulfate chain is composed of the repeating disaccharide unit beta-(1,4)-D-hexuronic acid-beta-(1,3)-N-acetyl-D-galactosamine. The former can be a mixture of sulfated and nonsulfated D-glucuronic and L-iduronic acids, and the latter can be O-sulfated.

Genes annotated directly (3):
- Chst14 (carbohydrate sulfotransferase 14): involved in, IBA; IEA; ISO
- Dse (dermatan sulfate epimerase): involved in, IEA
- Dsel (dermatan sulfate epimerase-like): acts upstream of or within, ISO | involved in, IBA

Further genes annotated to more specific terms (10):
Hexa Ust Ids Chst12 B3gat3 Hexb Arsb Idua B3galt6 Csgalnact2

Identifier: GO:0050655
Synonyms: chondroitin sulfate B proteoglycan metabolic process; chondroitin sulfate B proteoglycan metabolism; dermatan sulfate proteoglycan metabolism; dermatan sulphate proteoglycan metabolic process; dermatan sulphate proteoglycan metabolism
Parent terms: is a proteoglycan metabolic process
Child terms with annotated genes: dermatan sulfate proteoglycan catabolic process (5); dermatan sulfate proteoglycan biosynthetic process (7)
